Gene set: Four-helical cytokine, core
Species: Homo sapiens
Database: Harmonizome dataset InterPro Predicted Protein Domain Annotations
Link: https://www.ebi.ac.uk/interpro/entry/IPR012351
Set type: protein domain
Association: protein-protein domain associations by sequence similarity to domain signatures
Measurement: association by computational motif search

Genes (48):
- IL5 (interleukin 5)
- IL4 (interleukin 4)
- IL6 (interleukin 6)
- GH1 (growth hormone 1)
- CTF1 (cardiotrophin 1)
- IL12A (interleukin 12A)
- IFNA14 (interferon alpha 14)
- FLT3LG (fms related receptor tyrosine kinase 3 ligand)
- IL24 (interleukin 24)
- OSM (oncostatin M)
- CSF3 (colony stimulating factor 3)
- IFNA21 (interferon alpha 21)
- LEP (leptin)
- IL13 (interleukin 13)
- IFNB1 (interferon beta 1)
- CSH1 (chorionic somatomammotropin hormone 1)
- EPO (erythropoietin)
- CSF2 (colony stimulating factor 2)
- IFNA8 (interferon alpha 8)
- IFNA6 (interferon alpha 6)
- IFNA5 (interferon alpha 5)
- IFNA16 (interferon alpha 16)
- IFNA10 (interferon alpha 10)
- CSHL1 (chorionic somatomammotropin hormone like 1)
- IL23A (interleukin 23 subunit alpha)
- IL3 (interleukin 3)
- CNTF (ciliary neurotrophic factor)
- IL19 (interleukin 19)
- IL20 (interleukin 20)
- IL2 (interleukin 2)
- PRL (prolactin)
- LIF (LIF interleukin 6 family cytokine)
- IL26 (interleukin 26)
- IFNA1 (interferon alpha 1)
- IFNA2 (interferon alpha 2)
- CLCF1 (cardiotrophin like cytokine factor 1)
- IL10 (interleukin 10)
- GH2 (growth hormone 2)
- IFNA4 (interferon alpha 4)
- IL22 (interleukin 22)
- IFNA17 (interferon alpha 17)
- IFNW1 (interferon omega 1)
- IFNE (interferon epsilon)
- IFNG (interferon gamma)
- KITLG (KIT ligand)
- IFNK (interferon kappa)
- IFNA7 (interferon alpha 7)
- THPO (thrombopoietin)
